# arachidonic acid secretion (GO:0050482)

Organism: Homo sapiens
Source: miEAA, GO Annotations indirect mature

microRNAs (30):
- hsa-miR-6809-3p
- hsa-miR-4659b-3p
- hsa-miR-335-5p
- hsa-miR-124-3p
- hsa-miR-1237-3p
- hsa-miR-6868-3p
- hsa-miR-128-3p
- hsa-miR-6847-5p
- hsa-miR-6875-3p
- hsa-miR-221-3p
- hsa-miR-218-5p
- hsa-miR-155-5p
- hsa-miR-130b-5p
- hsa-miR-6859-5p
- hsa-miR-4659a-3p
- hsa-miR-922
- hsa-miR-6892-3p
- hsa-miR-2276-5p
- hsa-miR-1248
- hsa-miR-9-5p
- hsa-miR-2467-3p
- hsa-miR-3125
- hsa-miR-129-5p
- hsa-miR-4753-3p
- hsa-miR-30a-5p
- hsa-miR-3916
- hsa-miR-4448
- hsa-miR-26b-5p
- hsa-miR-192-3p
- hsa-miR-196a-5p
